Gene list: PMC10262980-NIHMS1793749-supplement-22.pdf-3-BRAF BRAF
Species: Homo sapiens
Database: Enrichr library Rummagene kinases
Study: PMC10262980
Set type: gene sets mined from supplementary tables of open-access papers
Resource: https://rummagene.com/

Genes (21):
BRCA1 BRCA2 BRD4 BRIP1 BTG1 BTG2 BTK CALR CARD11 CASP8 CBFB CBL CCND1 CCND2 CCND3 CCNE1 CD22 CD274 CD70 CD79A EMSY
